# mmu-miR-697 (microRNA 697)

Organism: Mus musculus
Source: RegNetwork

Targets (209):
4931414P19Rik, Abhd15, Acan, Adam22, Agap3, Agbl5, Ahcyl1, Ajuba, Akap14, Aldh18a1, Ankrd48, Arg1, Arhgef38, Armc8, Atat1, Atp1b3, Atxn2, Aup1, AW554918, B3gat3, Bap1, BC017158, Bcas1, Brd10, Cabp1,
Cacna2d1, Card6, Ccdc181, Ccdc198, Ccser2, Cd19, Cd3g, Cd70, Cdc42bpg, Chmp7, Chst1, Clec1b, Clec4d, Clmp, Cln3, Cnot8, Col5a3, Colgalt1, Coro2b, Creb3, Csmd1, Cxcl14, Cyb561d1, Cyp4x1, Dennd4b,
Dhcr24, Disp3, Dmac1, Dnaaf6, Doc2a, Dph2, Dtna, E2f1, E330013P04Rik, Ebf4, Eepd1, Enox2, Ermp1, Eya1, Fastk, Fgf7, Fxyd4, Gabpb1, Gabpb2, Gabra2, Gcg, Gli3, Gm815, Gpr173, Gsdmc2,
Homer1, Homer2, Hpn, Hspa5, Igf2bp2, Ikzf4, Ipo11, Itgae, Jmjd4, Kcna5, Kcnc1, Kcnip4, Kcnq2, Kdm4b, Kif11, Kif26b, Kmt2b, Krt79, Lamp2, Lin28b, Lmcd1, Lrrc51, Ltbp3, Luc7l, Luc7l3,
Lyset, Macroh2a2, Med13, Medag, Meikin, Mettl8, Micos13, Mlec, Mob1b, Msr1, Mup21, Mybl2, Myo6, Myom1, Nhsl2, Nlrp4a, Nlrp5, Nr2f2, Nr4a1, Ntrk2, Oaz3, Obsl1, Olr1, Osm, Otud3,
Oxct1, P2rx5, P3h1, Pakap, Pdcd10, Pde2a, Pde4dip, Pex3, Phf1, Pknox2, Pla2g3, Plaur, Plod3, Plp1, Plscr3, Pomgnt1, Ppp1r16b, Pramel39-ps, Psd3, Psmd3, Pygo2, Rab5if, Rasip1, Rbm27, Rbm4b,
Rbp4, Rev3l, Rhbdd1, Rhob, Rnf145, Samsn1, Scamp3, Scg3, Skic2, Skida1, Slc1a2, Slc22a16, Slc22a4, Slc25a12, Slc25a13, Slc4a1ap, Slc5a12, Slc7a2, Smim20, Sms, Snx1, Snx11, Sox6, Sp100, Speg,
Sphk2, Sstr1, St3gal4, Stambp, Stim1, Taok1, Tasl, Tbx5, Tcap, Tesk1, Tespa1, Tex56, Tll1, Tmsb4x, Tnp2, Tnrc6b, Trappc3, Trim3, Trpc3, Ttll6, Ttpa, Ttr, Ubald1, Ube2a, Ubiad1,
Washc5, Wnt7b, Wtip, Xpo7, Yipf3, Zbtb3, Zc3h15, Zmat3, Zpr1
